GO0005769 early endosome
Homo sapiens, miEAA, miRWalk GO mature

microRNAs (139):
- hsa-let-7a-5p
- hsa-let-7b-5p
- hsa-let-7c-5p
- hsa-let-7d
- hsa-let-7d-5p
- hsa-let-7e
- hsa-let-7e-5p
- hsa-let-7f-5p
- hsa-miR-1-3p
- hsa-miR-100-5p
- hsa-miR-101-3p
- hsa-miR-103a-3p
- hsa-miR-106b-3p
- hsa-miR-106b-5p
- hsa-miR-10a-5p
- hsa-miR-10b-5p
- hsa-miR-122-5p
- hsa-miR-1224-5p
- hsa-miR-1229-3p
- hsa-miR-124-3p
- hsa-miR-125b-5p
- hsa-miR-126-3p
- hsa-miR-128-3p
- hsa-miR-1296-5p
- hsa-miR-1301-3p
- hsa-miR-1303
- hsa-miR-130a-3p
- hsa-miR-130b-3p
- hsa-miR-132-3p
- hsa-miR-133a-3p
- hsa-miR-140-3p
- hsa-miR-145-5p
- hsa-miR-146a-5p
- hsa-miR-148a-3p
- hsa-miR-148b-3p
- hsa-miR-149-5p
- hsa-miR-151a-5p
- hsa-miR-155-5p
- hsa-miR-15a-5p
- hsa-miR-15b-5p
- hsa-miR-16-5p
- hsa-miR-17-3p
- hsa-miR-17-5p
- hsa-miR-181a-5p
- hsa-miR-181b-5p
- hsa-miR-181d-5p
- hsa-miR-183-5p
- hsa-miR-185-5p
- hsa-miR-186-5p
- hsa-miR-18a-3p
- hsa-miR-18a-5p
- hsa-miR-192-5p
- hsa-miR-193b-3p
- hsa-miR-196a-5p
- hsa-miR-197-3p
- hsa-miR-199a-3p
- hsa-miR-19a-3p
- hsa-miR-19b-1-5p
- hsa-miR-19b-3p
- hsa-miR-200b-3p
- hsa-miR-204-5p
- hsa-miR-206
- hsa-miR-20a-5p
- hsa-miR-21-5p
- hsa-miR-210-3p
- hsa-miR-211-5p
- hsa-miR-214-3p
- hsa-miR-215-5p
- hsa-miR-218-5p
- hsa-miR-221-3p
- hsa-miR-222-3p
- hsa-miR-23b-3p
- hsa-miR-24-3p
- hsa-miR-26a-5p
- hsa-miR-26b-3p
- hsa-miR-26b-5p
- hsa-miR-27a-3p
- hsa-miR-28-5p
- hsa-miR-296-3p
- hsa-miR-296-5p
- hsa-miR-29a-3p
- hsa-miR-29c-3p
- hsa-miR-30a-5p
- hsa-miR-30b-5p
- hsa-miR-30c-5p
- hsa-miR-31-5p
- hsa-miR-32-5p
- hsa-miR-320a-3p
- hsa-miR-320b
- hsa-miR-324-3p
- hsa-miR-324-5p
- hsa-miR-331-3p
- hsa-miR-335-5p
- hsa-miR-33a-5p
- hsa-miR-340-5p
- hsa-miR-342-3p
- hsa-miR-34a-5p
- hsa-miR-3615
- hsa-miR-362-3p
- hsa-miR-373-3p
- hsa-miR-374a-5p
- hsa-miR-374b-5p
- hsa-miR-375-3p
- hsa-miR-378a-3p
- hsa-miR-383-5p
- hsa-miR-423-3p
- hsa-miR-424-5p
- hsa-miR-425-5p
- hsa-miR-433-3p
- hsa-miR-451a
- hsa-miR-455-3p
- hsa-miR-483-5p
- hsa-miR-484
- hsa-miR-497-5p
- hsa-miR-500a-3p
- hsa-miR-505-3p
- hsa-miR-505-5p
- hsa-miR-509-3p
- hsa-miR-548b-3p
- hsa-miR-598-3p
- hsa-miR-615-3p
- hsa-miR-628-3p
- hsa-miR-652-3p
- hsa-miR-7-5p
- hsa-miR-744-5p
- hsa-miR-766-3p
- hsa-miR-769-3p
- hsa-miR-769-5p
- hsa-miR-877-3p
- hsa-miR-877-5p
- hsa-miR-9-5p
- hsa-miR-92a-3p
- hsa-miR-92b-3p
- hsa-miR-93-3p
- hsa-miR-93-5p
- hsa-miR-940
- hsa-miR-96-5p
- hsa-miR-98-5p
- hsa-miR-99b-5p
